Organism: Homo sapiens
Source: Enrichr library BioPlex 2017
Set type: proteins that physically interact with the named protein or belong to its complex
Resource: http://bioplex.hms.harvard.edu/

Genes (34):
- ZCRB1 (zinc finger CCHC-type and RNA binding motif containing 1)
- NIFK (nucleolar protein interacting with the FHA domain of MKI67)
- H1-1 (H1.1 linker histone, cluster member)
- H2AX (H2A.X variant histone)
- STAU1 (staufen double-stranded RNA binding protein 1)
- APOBEC3D (apolipoprotein B mRNA editing enzyme catalytic subunit 3D)
- ZC3H3 (zinc finger CCCH-type containing 3)
- HNRNPA1 (heterogeneous nuclear ribonucleoprotein A1)
- RPL6 (ribosomal protein L6)
- CDX1 (caudal type homeobox 1)
- STRBP (spermatid perinuclear RNA binding protein)
- ILF2 (interleukin enhancer binding factor 2)
- PRDM5 (PR/SET domain 5)
- PPAN (peter pan homolog)
- NXF2 (nuclear RNA export factor 2)
- FGF8 (fibroblast growth factor 8)
- NSA2 (NSA2 ribosome biogenesis factor)
- H1-6 (H1.6 linker histone, cluster member)
- WDR46 (WD repeat domain 46)
- MEMO1 (mediator of cell motility 1)
- ZC3HAV1 (zinc finger CCCH-type containing, antiviral 1)
- ZFC3H1 (zinc finger C3H1-type containing)
- SNRNP70 (small nuclear ribonucleoprotein U1 subunit 70)
- DGCR8 (DGCR8 microprocessor complex subunit)
- TRA2A (transformer 2 alpha homolog)
- GSPT2 (G1 to S phase transition 2)
- H1-4 (H1.4 linker histone, cluster member)
- ZNF576 (zinc finger protein 576)
- PRR11 (proline rich 11)
- ELAVL2 (ELAV like RNA binding protein 2)
- E4F1 (E4F transcription factor 1)
- NOP53 (NOP53 ribosome biogenesis factor)
- ZC3H18 (zinc finger CCCH-type containing 18)
- RPF1 (ribosome production factor 1 homolog)

Set: UPF1
